# Natural killer T (NKT) cells, Lung

Organism: Homo sapiens
Source: singleCellBase
Tissue: Lung

Markers, PMID 32042191 (6):
CD2, CD3D, CD3E, CD3G, CD8A, IL7R

Markers, PMID 32580738 (3):
NCAM1 CD3E NKG7

Markers, PMID 32671793 (5):
- CD3D (CD3 delta subunit of T-cell receptor complex)
- CD3E (CD3 epsilon subunit of T-cell receptor complex)
- CD8A (CD8 subunit alpha)
- KLRD1 (killer cell lectin like receptor D1)
- NKG7 (natural killer cell granule protein 7)

Papers: Regenerative lineages and immune-mediated pruning in lung cancer metastasis | Single-cell transcriptome and antigen-immunoglobin analysis reveals the diversity of B cells in non-small cell lung cancer | Single-cell analysis reveals bronchoalveolar epithelial dysfunction in COVID-19 patients
